Organism: Homo sapiens
Source: ChEA3 tissue library, upper GI
Content: genes co-expressed with the factor in samples of this tissue

Co-expressed genes (300):
RP11-46I1.2, CDCA4P2, RP11-155N3.4, PCED1CP, ZFYVE9P2, KRT6C, ABT1P1, RP11-253M7.3, OSBPL9P4, GAPDHP54, RP11-214J9.1, PKP3, OR7M1P, MTRF1LP2, PDHA1P1, PHB1P16, ABCA12, RP11-615I2.3, DSG4, WFDC5, MARCKSL1P1, ARF1P2, NEBL, RP11-536L3.4, GS1-54N10.1,
UBE2FP2, SPTBN2, ITM2BP1, TIMM9P1, RNF225, RNASEH2CP1, LIPK, AQP3, KRT16, RP11-241F15.9, CHCHD2P11, KRT6B, JUP, SPTLC1P5, KB-1562D12.3, GLTP, PKP1, PLA2G4E, UGT1A5, AC011513.3, KRT14, HMGA1P5, RP11-411G7.2, CTD-2272D18.2, AC005626.3,
RP11-272L13.2, PLA2G3, KRT6A, TGM1, SACK1G, TTC22, RP11-767L7.2, GLDC, AC013410.1, GRK6P1, KRT8P38, BNIP3P39, CTD-2024I7.1, CTC-470E21.1, RP11-62G11.1, RP11-241F15.3, MAPK6P3, TAS2R60, MZT1P1, RP11-680L20.1, PGLYRP3, RP11-116K4.1, HSPE1P26, HMGN2P23, NIBAN2,
POLR2MP1, SACK1H, EVPL, RP11-829H16.5, AC114812.9, RP11-272L13.4, RP5-979D14.1, RP11-585F1.6, ALOX15B, FAT2, MTAPP2, RP11-169K17.2, S100A7, RP11-255A11.4, AC079448.1, POLR2KP1, CRYBG2, EEF1A1P32, AKR1B10, SDC1, RP1-95L4.2, AC005794.1, RP11-25J3.2, ZBTB7B, SFN,
RP11-568G11.5, SNX18P13, RP11-12D5.6, RPL17P11, PSG9, NOTCH3, SACK1B, RPS29P22, LAD1, AL590762.10, IQSEC3P1, TRAJ31, AQP7P2, DUOX1, RP3-363L9.1, RP11-347C18.4, CTC-250P20.1, TRIM29, AHNAK2, RP3-525L6.2, GJB6, UGT1A4, RP11-330M2.3, NECTIN1, ATP8A2P2,
RPL23AP92, RP11-61D1.2, DSG3, RP11-603K19.1, RP11-201O14.1, FCF1P8, SDR9C7, TTLL12, RP5-1100H13.3, PRELID1P4, KLK10, AC016724.6, RP11-180P8.4, PI3, CTB-51E13.1, DSC3, CRYBG1, SPRR2C, RP11-712B9.6, GJB2, RP11-399K21.5, DSC2, RP11-647O20.1, RP11-46A10.6, SLC6A1,
AC007064.22, CA12, DSP, DHCR24, RP11-809N8.6, OTOP3, EPHA2, RP11-380I10.3, XXBAC-BPG246D15.9, BICD2, CCNB1IP1P1, NLRX1, PGD, ALDH3A1, TPMTP2, ATP6V0CP1, MAB21L4, CELSR2, SLURP1, SMIM11P1, GNA15, LTB4R2, S100A16, MAP3K6, RP4-713B5.2,
S100A2, RP11-46A10.8, HMGB3P8, RP11-813P10.1, C1QBPP2, TBC1D2, RP13-672B3.5, RP11-28B23.1, RP11-846F4.10, TENT5B, SHMT1P1, ALOX12B, KRT16P5, A2ML1, RP11-22N12.2, IL36G, H3C3, EIF1P1, KLRG2, SNX18P25, RP11-95I19.1, KLK8, PGAM1P11, RP11-49I11.2, RP11-142L1.3,
TRAJ44, OR6A2, VN1R21P, IPPK, PPL, RP11-767L7.1, NCCRP1, RPL23AP40, HEPHL1, CTD-2301A4.1, RP11-116B19.2, RHCG, ARHGEF4, NT5C1B-RDH14, UBE2V2P4, PGAM1P2, CD44, PTPN13, CTD-2381F24.1, RP11-504G3.4, IL9, CLCA2, QRSL1P3, RPS17P13, MINK1,
ADGRF4, TXNDC8, RP11-39E3.5, IFFO2, RP11-321E8.8, PLA2G4F, RP11-160A9.3, YRDCP2, RNF152P1, RP1-134O19.3, AC124914.3, SEMA4B, CERS3, RP11-399F4.1, MPZL2, RP11-365D23.4, PROM2, KATNBL1P3, RP4-816N1.8, RP5-884C9.3, C11orf91, FRG2HP, AC005336.4, DNAJC19P3, EIF4EBP1P1,
SOWAHB, H4C14, AC008069.2, SLC7A1, GRHL3, CLTB, NHERF1, ARHGAP23, RP11-1259L22.2, OR6L2P, RP11-270F18.2, ABTB3, GTF3C1, H3C11, ZC3H12A, TSPO, RP11-598D12.4, SBNO2, CTD-3116E22.6, OR8R1P, CTC-370J7.1, RP11-466F5.4, GRN, CNN2P6, LIPM,
AC004980.8, RP11-665C16.1, GXYLT1P3, ZNF185, RP5-966M1.5, CTD-2010I16.1, LYPD3, RP11-468O2.1, TKT, RP11-17P16.2, IGSF3, KCNK7, RP11-959F10.6, KRT13, RP1-315G1.1, KIAA1671, H3C2, RPL7L1P12, BTF3L4P1, KLK13, SERPINB5, RP11-174F8.1, RP11-110I1.5, GRHL1, H2AC13

Transcription factor: FOXD4L4 (forkhead box D4 like 4)
